Body Weight
Homo sapiens, Enrichr library DisGeNET

Set type: genes associated with a disease
Resource: https://www.disgenet.org

Genes (23):
BBX BDNF BDNF-AS CDKAL1 COL4A1 CRYZL2P-SEC16B FTO GIPR GNPDA2 GP2 HRC INTS12 KLF9 LRBA MAP2K5 MC4R NKAIN2 PATJ PCSK1 POMC SEC16B SH2B1 TFAP2B
